regulation of multivesicular body size (GO:0010796)
Homo sapiens, miEAA, GO Annotations indirect mature

microRNAs (3):
hsa-miR-186-5p, hsa-miR-320a-3p, hsa-miR-92a-3p
